regulation of MyD88-dependent toll-like receptor signaling pathway
Macaca mulatta, Gene Ontology annotations

Any process that modulates the frequency, rate, or extent of MyD88-dependent toll-like receptor signaling pathway.

Identifier: GO:0034124
Synonyms: regulation ofMyD88-dependent TLR signaling pathway; regulation ofMyD88-dependent toll-like receptor signalling pathway
Parent terms: is a regulation of toll-like receptor signaling pathway
Regulates: regulates MyD88-dependent toll-like receptor signaling pathway
Child terms with annotated genes: negative regulation of MyD88-dependent toll-like receptor signaling pathway (6); positive regulation of MyD88-dependent toll-like receptor signaling pathway (1)
Aspect: biological process
Evidence codes: IEA electronic annotation

Genes annotated directly (2):
- IRF1 (interferon regulatory factor 1): involved in, IEA
- IRF7 (interferon regulatory factor 7): involved in, IEA

Further genes annotated to more specific terms (7):
- SMURF1 (SMAD specific E3 ubiquitin protein ligase 1)
- CD300LF (CD300 molecule like family member f)
- TGFB1 (transforming growth factor beta 1)
- SMURF2 (SMAD specific E3 ubiquitin protein ligase 2)
- CCDC134 (coiled-coil domain containing 134)
- SMAD6 (SMAD family member 6)
- CD300A (CD300a molecule)
